Organism: Mus musculus
Source: MSigDB 2026.2.Mm, GO biological process

Members (125):
Abhd4, Acp3, Acss1, Acss2, Adh1, Adh4, Adh5, Adh6a, Adh6b, Adh7, Akr1a1, Akr1b1, Akr1b10, Akr1b7, Akr1b8, Akr1c13, Akr1c18, Akr1c19, Akr1c21, Akr1c6, Aldh1a1, Aldh1a2, Aldh1a3, Aldh1a7, Aldh1b1,
Aldh2, Aldh3a2, Aldh3b1, Aldh3b2, Alpl, Awat2, Bco1, Bmp2, Bmp5, Bmp6, Cacna1h, Cbr4, Cel, Ces1a, Ces1b, Ces1c, Ces1d, Ces1e, Ces1f, Ces1g, Ces1h, Ces2a, Ces2c, Ces2e, Ces2g,
Ces2h, Chka, Clcn2, Cyp11a1, Cyp11b1, Cyp11b2, Cyp17a1, Cyp1a1, Cyp1a2, Cyp1b1, Cyp21a1, Dab2, Dgat1, Dgat2, Dgkq, Dhrs2, Dhrs3, Dhrs4, Dhrs7, Dhrs7l, Dkk3, Ednrb, Fabp1, Gde1, Gdpd1,
Gdpd3, H6pd, Hao1, Hsd11b2, Hsd17b6, Hsd3b1, Kcnma1, Lipe, Lrat, Naaa, Napepld, Park7, Pecr, Plb1, Pnlip, Pnpla2, Rbp1, Rbp4, Rdh1, Rdh10, Rdh11, Rdh12, Rdh13, Rdh14, Rdh16,
Rdh16f2, Rdh19, Rdh5, Rdh7, Rdh8, Rdh9, Rest, Retsat, Rpe65, Scnn1b, Sdr16c5, Sdr9c7, Sult1b1, Sult1e1, Sult2a1, Sult2a2, Sult2a3, Sult2a4, Sult2a5, Sult2a6, Sult2a7, Sult2a8, Thtpa, Tpk1, Wnt4

Set: GOBP_PRIMARY_ALCOHOL_METABOLIC_PROCESS
primary alcohol metabolic process
Exact source: GO:0034308
